# L-ascorbic acid transmembrane transport

Organism: Mus musculus
Source: miEAA, miRPathDB GO Biological process mature

microRNAs (2):
mmu-miR-141-3p, mmu-miR-200a-3p
